Gene list: cytokine-mediated signaling pathway
Species: Homo sapiens
Database: Harmonizome dataset GO Biological Process Annotations 2015
Description: A series of molecular signals initiated by the binding of a cytokine to a receptor on the surface of a cell, and ending with regulation of a downstream cellular process, e.g. transcription. (Gene Ontology, GO_0019221)
Link: http://amigo.geneontology.org/amigo/term/GO:0019221
Set type: biological process

Genes (377):
KPNB1, SAMHD1, ADIPOQ, TRAF3, IRF9, GHR, IL1R1, TFF2, STAT5A, CISH, CAMK2D, CCL5, PTAFR, PTPN6, IL27RA, RIPK1, PLCB1, LRP8, GBP1, TNF, UBE2L6, BBS4, PF4V1, IFIT3, FLT3,
CCR4, TNFSF18, SOCS3, IFITM1, HLA-DPA1, KPNA7, NUP160, TNFRSF1A, TNFRSF18, IL36A, EREG, JAK2, IL13RA1, CD74, NUP210, IL4R, CSF2RA, STAT2, PIN1, IL9R, NEDD4, ADIPOR1, ISG15, SOCS7, IL38,
XAF1, IFNE, CCR9, CMKLR1, NUMBL, PLP2, EIF4E3, IFNA8, TRIM38, IFITM3, COMMD7, TRAF6, IL36G, IFITM2, IFNA14, ACSL1, KRT18, ADIPOR2, FER, IFNAR1, CXCL1, TNFRSF11A, NUP35, NUP107, IL17RB,
NUP62, OSM, IL18R1, IL36R, IL2RB, IFNK, IL17RA, IFI27, JAK1, IRAK2, NUP155, TNFSF11, KPNA4, CCR8, IFNG, TRIM22, IL1RAP, RPS6KA4, TNFRSF1B, CCR2, IL2RA, AIM2, IRAK3, UBA7, KIT,
PF4, IL20RA, IL17RC, JAGN1, CXCL13, HLA-DRB4, PTPN11, CD44, NUP188, IFNLR1, MKKS, KLF6, IFI6, KPNA1, IFNGR1, CCRL2, IL23R, HLA-DRB5, HLA-DQB2, F3, USP18, CXCR5, EIF4A1, TRIM68, HLA-DQA2,
TNFRSF19, TRIM34, STAT5B, DUOX2, FKBP1A, IRF8, IFI30, IFNA5, SUMO1, EDA2R, EGR1, CX3CL1, UBA52, IL2RG, IL31RA, EIF4E, CX3CR1, EIF4G1, RANBP2, IL1B, HERC5, IFIT1, NUP153, CLCF1, IL36RN,
BAD, HLA-DRB1, B2M, HLA-G, CAMK2B, IL1R2, IL6, PLVAP, BST2, NCAM1, NUP37, IL6R, LIFR, IL17RD, TNFRSF25, IL10RA, VCAM1, RELA, NUP88, ARIH1, CCR10, EIF4A3, OAS3, EBI3, IL10RB,
MX1, NUP43, LEPR, TRIM62, CXCL3, SOCS4, SH2B2, IFNA16, CCR1, NUP42, IL1RAPL2, FCGR1BP, IL22RA1, SEH1L, PYDC1, GBP2, HLA-F, CXCR4, IFNA4, TNFRSF14, CXCR3, CSNK2B, NUP133, THPO, CSF2RB,
IFI35, HLA-DQB1, CXCR1, CEBPA, TXNDC17, CXCR2, UBC, KRAS, HLA-DPB1, IL6ST, CARD14, HLA-E, PPM1B, UBB, CCR3, OAS1, NUP58, IL13RA2, MPL, KPNA3, IL5, TRIM26, IL36B, IL20RB, ACKR3,
IL37, SOCS2, IRF1, PYCARD, PTPRN, IL12RB2, GAB1, IL11RA, TYK2, IFIT2, DUOX1, CXCL6, UBE2E1, TRIM5, IL12B, IRAK4, IL17RE, TNIP2, IL3, PTPN2, BBS2, PIAS1, EIF4G3, TRIM31, IFNA21,
ISG20, CAMK2G, CSF3, IFNW1, CCR5, IRF5, CNTFR, TRIM25, MAPK3, CIB1, GPR75, EIF4G2, CXCL2, POM121, PRLR, IFNA2, OSMR, EIF4E2, NUP50, PTPN1, NUP205, RGR, STAT6, LEP, XCR1,
KPNA5, JAK3, EIF4A2, PPBP, IL22RA2, KPNA2, TRIM8, IL33R, ICAM1, ZNF675, TUT4, IFNAR2, NUP54, IL5RA, CTR9, STAT1, IRF7, IL15RA, NUP98, IRF2, IL3RA, TPR, RNASEL, GREM2, TRIM21,
CSF3R, IRF6, ACKR4, IFNGR2, CAMK2A, PML, IRAK1, ZC3H15, IRF3, CXCL12, SOCS1, TNFRSF4, IFNA7, ADAR, KRT8, IFNA10, OASL, NUP93, CDIP1, TRAF2, SLC27A1, NUP85, RPS6KA5, MT2A, RSAD2,
OAS2, EDN2, MX2, IL21R, CSF1R, HLA-DRA, STAT3, SOCS5, CXCL10, CCR7, NUP214, IP6K2, RAE1, PLCG1, ACKR2, CNTF, CXCL5, EPOR, MST1R, CCR6, GPR17, AAAS, STAT4, PTK2B, UBE2N,
CIITA, PRKCD, ACKR1, IFNA6, IL1A, CXCL8, SP100, RPS27A, PSMB8, FCGR1A, IFNA17, IL12RB1, MID1, FLNB, IFNB1, TRADD, HLA-DRB3, IRF4, CNOT9, CXCR6, IL7R, CXCL9, CXCL11, SOCS6, CCL2,
HCK, MT3
